# branching involved in ureteric bud morphogenesis

Organism: Macaca mulatta
Source: Gene Ontology annotations
Aspect: biological process
Evidence codes: IEA electronic annotation

The process in which the branching structure of the ureteric bud is generated and organized. The ureteric bud is an epithelial tube that grows out from the metanephric duct. The bud elongates and branches to give rise to the ureter and kidney collecting tubules.

Genes annotated directly: involved in, IEA (11):
- BMP4 (bone morphogenetic protein 4)
- FGF1 (fibroblast growth factor 1)
- FGF2 (fibroblast growth factor 2)
- HS3ST3A1 (heparan sulfate-glucosamine 3-sulfotransferase 3A1)
- LHX1 (LIM homeobox 1)
- LOC114673061
- PAX2 (paired box 2)
- PAX8 (paired box 8)
- PKD2 (polycystin 2, transient receptor potential cation channel)
- SOX9 (SRY-box transcription factor 9)
- WT1 (WT1 transcription factor)

Further genes annotated to more specific terms (1):
FOXD1

Identifier: GO:0001658
Synonyms: ureteric bud branching
Parent terms: is a branching morphogenesis of an epithelial tube; part of ureteric bud morphogenesis
Child terms with annotated genes: dichotomous subdivision of terminal units involved in ureteric bud branching (1); branch elongation involved in ureteric bud branching (1)
